Gene list: Neuroblastoma
Species: Homo sapiens
Database: Enrichr library GeDiPNet 2023
Set type: genes associated with a disease
Resource: http://gedipnet.bicnirrh.res.in/

Genes (95):
ABCB1, ALK, ARID1A, ARID1B, ASCL1, ATRX, AURKA, BARD1, BCHE, BMPR1A, BRAF, BRD4, CASC15, CDKN2A, CHD5, CHD6, CHEK2, CPZ, DBH, DOCK8, EPCAM, ESR1, FAN1, GABRD, GATA3,
GNAS, GPC3, GPC4, GPR78, HACE1, HAND2, HGF, HRAS, HSD17B12, IFNB1, ISL1, KCNAB2, KIF1B, KRAS, LIN28B, LIN28B-AS1, LMO1, MAPRE2, MET, MLH1, MLH3, MMP20, MSH2, MSH6, MT-CO2,
MYC, MYCN, NBAT1, NNAT, NRAS, NTRK1, NTRK2, NUTM1, PHOX2B, PIK3CA, PINK1, PMS1, PMS2, PRDM16, PTPN11, PTPN14, RAF1, RASSF5, RERE, RET, RPS20, RSRC1, RUNX1, SEMA3B, SEMA4A,
SKI, SLC24A3, SNHG31, TBX2, TERT, TGFBR2, TH, TNFSF10, TOP2A, TP53, TRBV27, TRDC, TRGV11, TRGV6, TRGV7, TRGV9, TRGVA, TRGVB, TUBB, YAP1
